Organism: Homo sapiens
Source: Harmonizome dataset HMDB Metabolites of Enzymes
Set type: metabolite
Association: protein-metabolite associations by manual literature curation
Measurement: association by literature curation

Genes (30):
- ABHD4 (abhydrolase domain containing 4, N-acyl phospholipase B)
- ATP10A (ATPase phospholipid transporting 10A (putative))
- ATP10B (ATPase phospholipid transporting 10B (putative))
- ATP10D (ATPase phospholipid transporting 10D (putative))
- ATP11A (ATPase phospholipid transporting 11A)
- ATP11B (ATPase phospholipid transporting 11B (putative))
- ATP11C (ATPase phospholipid transporting 11C (ATP11C blood group))
- ATP8A1 (ATPase phospholipid transporting 8A1)
- ATP8A2 (ATPase phospholipid transporting 8A2)
- ATP8B1 (ATPase phospholipid transporting 8B1)
- ATP8B2 (ATPase phospholipid transporting 8B2)
- ATP8B3 (ATPase phospholipid transporting 8B3)
- ATP8B4 (ATPase phospholipid transporting 8B4 (putative))
- ATP9A (ATPase phospholipid transporting 9A)
- CEPT1 (choline/ethanolamine phosphotransferase 1)
- NAPEPLD (N-acyl phosphatidylethanolamine phospholipase D)
- PEBP1 (phosphatidylethanolamine binding protein 1)
- PEBP4 (phosphatidylethanolamine binding protein 4)
- PISD (phosphatidylserine decarboxylase)
- PLD1 (phospholipase D1)
- PLD2 (phospholipase D2)
- PLD3 (phospholipase D family member 3)
- PLD4 (phospholipase D family member 4)
- PLSCR1 (phospholipid scramblase 1)
- PLSCR2 (phospholipid scramblase 2)
- PLSCR3 (phospholipid scramblase 3)
- PLSCR4 (phospholipid scramblase 4)
- PLSCR5 (phospholipid scramblase family member 5)
- PLTP (phospholipid transfer protein)
- SELENOI (selenoprotein I)

Set: PE(P-18:0/15:0)
Link: http://www.hmdb.ca/metabolites/HMDB11370
